# NCIH1581

Organism: Homo sapiens
Source: Harmonizome dataset CCLE Cell Line Gene CNV Profiles
Set type: cell line
Association: gene-cell line associations by copy number variation of gene across cell lines
Measurement: copy number variation by microarray

disease: large cell adenocarcinoma; non-small cell lung cancer (Cell Line Ontology, CLO_0008003)

High copy number (253):
ZNF10, ZNF268, TACC1, LINC03042, LETM2, PLPP5, DDHD2, NSD3, ZNF140, ZNF605, NSUN3, ZNF26, SOAT1, MRPL45P2, DHFR2, ZNF84, CFH, HSF2BP, TAS2R39, STX19, ARL13B, HCN1, BAG4, NPEPPS, KIF26A,
ASPG, MIR203B, MIR203A, LSM1, ATP5MJ, RD3L, PPP1R13B-DT, TDRD9, LINC01106, EVL, DEGS2, STAR, ASH2L, ZNF839, AMN, ZFYVE21, XRCC3, PPP1R13B, TRMT61A, CKB, BAG5, MOK, WDR20, BEGAIN, WDR25,
SLC25A47, SLC25A29, WARS1, MIR345, YY1, FGFR1, CDC42BPB, TRAF3, KLC1, EIF5, SNORA28, COA8, LINC00605, TNFAIP2, EXOC3L4, SETD3, CCDC85C, CCNK, LINC00523, DLK1, MEG8, SNORD113-1, SNORD113-2, MIR323A, MIR543,
MIR376A1, SNORD114-14, SNORD114-16, MIR539, MIR300, MIR493, SNORD114-7, SNORD114-12, MIR495, SNORD114-15, SNORD114-2, SNORD114-3, MIR1185-1, SNORD114-17, MIR381, MIR337, MIR889, MIR2392, SNORD114-13, MIR411, SNORD114-11, MIR380, MIR376B, SNORD114-18, MIR654,
SNORD114-19, MIR1185-2, SNORD114-10, MIR376A2, MIR758, SNORD113-4, SNORD113-7, SNORD114-1, SNORD114-6, SNORD114-5, SNORD114-4, SNORD114-28, MIR494, RTL1, SNORD114-25, SNORD113-6, SNORD114-20, SNORD113-5, SNORD113-9, MIR431, MIR379, MIR433, SNORD114-31, SNORD114-30, MIR376C,
MIR299, MIR329-2, SNORD114-9, MIR329-1, MIR1193, MIR432, SNORD114-23, MIR665, SNORD114-8, SNORD114-21, SNORD114-26, SNORD114-27, SNORD114-22, MIR127, SNORD114-29, MIR487B, SNORD114-24, MIR136, MIR1197, MEG3, MIR770, MIR377, MEG9, MIR382, MIR655,
MIR323B, MIR656, MIR412, MIR668, MIR410, MIR485, MIR369, MIR487A, MIR134, MIR541, MIR154, MIR496, MIR409, LINC00221, EIF4EBP1, PROS1, HHIPL1, CINP, ANKRD9, MIR4309, RCOR1, MARK3, TECPR2, HSP90AA1, DIO3OS,
DIO3, MIR1247, CDCA4, CLBA1, LINC00239, GOT1L1, PPP2R5C, NUDT14, MIR4710, CYP46A1, GPR132, ADRB3, AHNAK2, PLD4, CEP170B, EML1, BTBD6, VESTAR, INF2, ADSS1, AKT1, ZBTB42, SIVA1, YY1P2, JAG2,
NXPH2, SPOPL, FAM30A, BRF2, RAB11FIP1, ADGRA2, LOC728024, C14orf180, TMEM179, PACS2, CRIP1, TEDC1, CRIP2, MTA1, BRF1, PLPBP, ERLIN2, TEX22, ADAM6, ATP11A, DYNC1H1, RGS2, RGS13, RGS1, TMEM121,
MIR1278, GLRX2, OR2T34, LINC00226, RO60, UCHL5, TM4SF1, TM4SF18, IRX2-DT, IRX2, IRX1, PXDNL, B3GALT2, IRX4, LINC01019, MIR4277, NDUFS6, MRPL36, ZNF703, RUNX1T1, MIR4643, SMIM19, VDAC3, PLAT, POTEM,
LOC728613, DKK4, AP3M2

Low copy number (2289):
EPB41L4A, SH3PXD2B, RAB9BP1, EOGT, SERF1A, SERF1B, SMN2, SMN1, GTF2H2B, SMA4, SMAD9, GRM6, GYS2, LOC100506085, MOCS2, LOC257396, RTL5, ZFP14, SLC2A9, SACK1C, GDF5, CEP250, RAB3C, FGF14, RASGEF1C,
UQCC1, BLK, TPSG1, CACNA1H, EIF6, MMP24, PPP1R26-AS1, TNFRSF19, IRAG1, FAM86B2, HPGDS, CTBP1, PROCR, PPP1R26, SNORD96A, UPK1A, UPK1A-AS1, ETV2, ZBTB32, COX6B1, TMEM147, LOC100506469, GAPDHS, ATP4A, HAUS5,
RBM42, PROSER3, LIN37, ARHGAP33, PRODH2, HSPB6, U2AF1L4, PSENEN, IGFLR1, PIERCE1, MRPS2, TSPAN17, LINC02907, UNC5A, LRFN3, POLR2I, WDR62, TBCB, NPHS1, HCST, KMT2B, TYROBP, COX7A1, ZNF565, ZNF146,
HAMP, USF2, LSR, FFAR2, KRTDAP, DMKN, SBSN, CYFIP1, EEF1DP3, C10orf105, COL15A1, ERCC2, SNORD95, NALF1, THAP8, CLIP3, ALKBH6, SDHAF1, NFKBID, APLP1, KIRREL2, CAPNS1, FAM187B, HPN, FXYD3,
ZNF792, SCN1B, FXYD7, FXYD1, LGI4, GRAMD1A, HPN-AS1, LOC100128682, RACK1, SYNE4, SCGB1B2P, SCGB2B2, WTIP, MIR5196, FXYD5, LOC400685, ZNF599, ZNF181, ZNF302, KCTD15, APBA1, DCTD, ENTR1, PMPCA, C9orf163,
INPP5E, SEC16A, MFAP3, SAP30L, HAND1, MIR3141, LCN1, OBP2A, LINC01502, PAEP, PDCD2L, LCN9, SOHLH1, CD22, UBA2, GPI, GARRE1, TMEM250, LINC00904, ZNF30, FFAR1, SCGB2B3P, UBAC1, COLEC12, MIR4749,
PTOV1, MIR4751, FAM114A2, CNOT8, GLT6D1, LOC100506990, LOC644554, WDR87, ZNF540, ZNF781, ZFP30, ZNF569, ZNF571-AS1, ZNF571, ZNF573, ZNF607, NHSL2, SLC7A10, CEBPA, CEBPA-DT, CEBPG, LRP3, CTDSPL, FAM90A10, FAM90A7,
C8G, LCNL1, CLIC3, PTGDS, LCN12, PAXX, DPP7, IRGM, LCN8, LCN15, DIPK1B, SNHG7, LOC100128593, LCN6, SNORA17A, SNORA17B, LCN10, FAHD2B, CCDC183, CCDC183-AS1, TMEM141, KCNT1, CAMSAP1, PTOV1-AS1, HBEGF,
IK, DND1, MIR3655, WDR55, NDUFA2, CD14, TMCO6, EIF4EBP3, APBB3, SLC35A4, SRA1, TBC1D17, MIR4750, ZNF527, SIGLEC16, TAF7, PCDHB2, PCDHB4, SLC25A2, ADRB2, PCDHGB8P, PCDHB1, PCDHB5, PCDHB6, PCDHB18P,
PCDHB19P, PCDHB14, PCDHB15, FAXDC2, FCHSD1, HDAC3, LOC100505658, RELL2, ARAP3, PCDHB17P, DPF1, SLC4A9, GEMIN5, ZNF875, ZNF300, GPX3, ZNF300P1, MIR4674, AGPAT2, EGFL7, MIR126, LSM14A, VTRNA1-3, VTRNA1-1, ZNF793,
ZNF570, TSLIG3C, SPRED3, RASGRP4, GGN, PSMD8, APOBEC3B, ACP7, IFNL1, IFNL2, LOC284412, HARS1, HARS2, ZMAT2, GPATCH1, RHPN2, FAAP24, ZMYND19, SH3TC2, CDC23, KIF20A, YPEL1, REEP2, WNT8A, FAM53C,
ETF1, SNORD63, HSPA9, RCN3, ADM5, CPT1C, MIR5088, PRMT1, BCL2L12, IRF3, SCAF1, NOSIP, PRRG2, RRAS, PRR12, KIF4B, FBXW5, AJM1, EDF1, MAMDC4, RABL6, MIR4479, PHPT1, MIR4292, CD74,
TCOF1, LRRC26, MIR3621, RPS14, GRIN1, TRAF2, ENTPD2, MAN1B1-DT, LINC02908, FUT7, UAP1L1, NPDC1, ABCA2, MAN1B1, SAPCD2, ARSI, CAMK2A, SPAG11A, AFAP1L1, MIR143, MIR145, HIC2, IL17B, MRPL22, MYOZ3,
RBM22, DPH7, FUZ, MED25, IGIP, PURA, SNORA74A, SNHG4, CAPN12, AKT1S1, SLC36A2, PNKP, CCDC69, GM2A, PPP1R14A, SPINT2, PCDHB3, PCDHAC1, PCDHA12, PCDHA13, PCDHAC2, PCDHB16, CTF1, FBXL19-AS1, BCL7C,
MIR762, HSD3B7, STX1B, MIR4519, ORAI3, FBXL19, SETD1A, STX4, ANAPC2, RNF208, TMEM203, NDOR1, CIMIP2A, RNF224, SLC34A3, CYSRT1, STPG3-AS1, TUBB4B, TPRN, SSNA1, STPG3, NRARP, NELFB, PCDHB7, PCDHB8,
C5orf46, FBXO27, FBXO17, MRPS12, SARS2, SPINK7, SPINK6, SPINK14, MIR602, EHMT1, FBXO38, HTR4, ANKHD1-EIF4EBP3, ANKHD1, RNF145, LOC285629, UBLCP1, TNIP1, MIR301B, MIR130B, VTRNA1-2, KCNK6, YIF1B, C19orf33, CATSPERG,
TDRD12, NUDT19, SLC7A9, RGS9BP, IFNL3, SYCN, NCCRP1, GMFG, LRFN1, ARRDC1-AS1, ARRDC1, FCGRT, EGR1, GFRA3, CDC25C, MIR150, SNORD32A, SNORD34, SNORD33, RPL13A, RPS11, SNORD35A, SNORD35B, HMGXB3, TIGD6,
SLC26A2, PDE6A, DEFB4A, SCGB3A2, CHST8, TSKS, DEFB4B, AP2A1, LGALS7B, KDM3B, ZNF284, CDX1, ECSCR, LSM11, THG1L, C5orf52, CSNK1A1, GRPEL2, PCYOX1L, CLINT1, MYMK, ARHGEF37, SYNPO, DCTN4, NACC2,
MRPL41, LOC644189, CYSTM1, PFDN1, LGALS4, FBXO46, SMIM3, PDCD5, ATOX1, LOC400684, ZNF507, DPY19L3, MIR642B, MIR642A, IZUMO2, SLC36A1, SNAR-D, SNAR-B2, SNAR-B1, EIF3K, BRD3OS, SIGLEC11, ZNF473, ZBED8, SLU7,
MIR3142, PTTG1, C1QTNF2, MIR146A, ADRA1B, FAM163B, FABP6, DKFZP434J0226, VSTM1, IGFL2, FCN2, FCN1, MIR3689D2, MIR3689D1, MIR3689C, MIR3689B, MIR3689A, MIR3689F, MIR3689E, CLUHP3, RSPH6A, ZNF646, ZNF668, PCDHB13, PCDHB12,
PCDHB11, DYRK1B, ZNF780B, ZNF780A, ZNF546, PSMC4, SPRY4, GNPDA1, RNF14, PCDH1, LOC729080, DIAPH1, ENTPD8, NSMF, NOXA1, FLT3LG, PIH1D1, ALDH16A1, ZNF383, HNRNPL, ECH1, RINL, SIRT2, NFKBIB, CCER2,
ZNF850, NDFIP1, TFPT, HAVCR1, HAVCR2, TIMD4, LEUTX, GARIN3, MED7, SAMD4B, LGALS14, SUPT5H, DLL3, CLC, TIMM50, PLEKHG2, RPS16, MIR4530, ZFP36, MED29, PAF1, BRD8, NME5, APOE, TOMM40,
NECTIN2, TMEM191C, MIR641, LOC285626, DMWD, DMPK, PPP1R2B, BCL3, CEACAM16, MIR4531, CEACAM19, TARM1, GIPR, SNRPD2, QPCTL, PAK4, GTF3C4, RPL7A, CACFD1, ADAMTS13, SURF1, SURF2, SURF4, SURF6, MED22,
SNORD36A, SNORD36C, SNORD36B, STKLD1, SNORD24, REXO4, SLC2A6, TTF1, LINC03103, OBP2B, GBGT1, TMEM86B, FAM13B, MYOT, PKD2L2, NPY6RP, PPP6R1, HSPBP1, LOC100379224, ZNF225, ZNF224, ZNF234, MIR628, BRSK1, ZNF45,
PIGB, ZNF155, ZNF221, ZNF230, ZNF112, ZNF235, SLC6A7, STING1, MZB1, SLC23A1, PROB1, SPATA24, SOX30, KCNC3, NAPSB, LRRC4B, ASPDH, JOSD2, ZNF222, ZNF223, SYT3, EMC10, NR1H2, POLD1, GARIN5A,
SPIB, NAPSA, MYH14, LOC401557, MIR372, MIR373, MIR371B, MIR371A, NDST1, HNRNPA0, MIR516B1, MIR518A2, MIR517C, MIR522, MIR521-1, MIR519A1, MIR527, MIR520H, MIR516A1, MIR518E, LGALS13, LGALS16, LGALS17A, EID2B, LOC100129935,
EID2, SELENOV, ATF5, LOC388553, SIX5, IL12B, IGSF23, MIR5197, COL23A1, SPARC, POU4F3, DKKL1, SLC17A7, GFY, PTH2, MIR330, EML2-AS1, EML2, GPR4, SERTAD1, SERTAD3, ZNF790, ZNF285, LGALS7, MAP4K1,
ACTN4, SYMPK, NANOS2, FOXA3, IRF2BP1, ZNF180, LOC100505835, PRPF31, CNOT3, LENG1, MYPOP, CCNJL, ANKRD27, TTC1, ZNF229, IGFL1, IGFL3, TSEN34, OR1J4, OR1J2, OR1J1, OR1L8, OR1N2, OR1N1, SPINK9,
AHSP, YBX3P1, ZNF843, COX6A2, PYDC1, OR1L4, PRSS53, VKORC1, OR1L3, OR1L1, PCDHB9, PCDHB10, FBL, CNBD1, PCDH12, TSHZ3, ZNF567, SPINK1, OSCAR, NDUFA3, LILRB5, CACNG6, ADAM5, CBLC, PLEKHF1,
POP4, TRAPPC6A, APOC4-APOC2, RELB, CLASRP, APOC4, APOC1, GEMIN7, APOC1P1, ZNF296, PPP1R37, C19orf12, BCAM, APOC2, ZNF566, LOC728752, BLOC1S3, EXOC3L2, CCNP, TTC9B, TMEM160, PLD3, HIPK4, PRX, ZNF784,
NIPAL4, G3BP1, FNDC9, SDF2L1, MIR320E, FKRP, STRN4, PTPRH, SLC1A5, IGFL4, ZNF705B, PEPD, ZNF260, ZNF382, ZNF529, GABRA6, LILRB1, LILRA2, LILRA1, LILRP2, DDX31, BARHL1, IL1RAP, PIERCE2, MED27,
RALGDS, NLRP4, C5orf58, MIR378E, SSC5D, SBK2, SBK3, ZNF628, NAT14, SHISA7, ISOC2, ZNF865, ZNF524, TMEM150B, ZNF226, RSL24D1, ZNF579, FIZ1, PLPP7, ZNF227, ZNF233, LHX2, SNORD62B, SNORD62A, PRRC2B,
RAB27A, IL11, KMT5C, MIR601, CRB2, COX6B2, GARIN5B, TMEM190, RNU6ATAC, LOC100505715, NOVA2, PYGO1, UQCRFS1, UCK1, DNAJC18, MIR600HG, MIR600, STRBP, GPR21, PRTG, CARMN, MYBPC2, LAIR2, POMT1, KIR3DX1,
LAIR1, LILRA4, CDC42EP5, LENG9, POLR2M, TTYH1, LENG8, LINC00906, NLRP12, QRFP, GAPVD1, MIR520E, MIR519E, MIR515-1, MIR515-2, MIR523, MIR525, MIR520C, MIR520A, MIR521-2, MIR519D, MIR526A1, MIR524, MIR520F, MIR517A,
MIR520B, MIR518C, MIR518B, MIR518F, MIR526B, MIR1283-1, MIR519C, MIR518D, MIR518A1, MIR1283-2, MIR519B, MIR516B2, MIR526A2, MIR516A2, ADAM3A, MIR519A2, CD37, TEAD2, ZBTB26, ZBTB6, DNLZ, CARD9, MORN5, NDUFA8, SNORD90,
TCERG1, GPR151, LARS1, KASH5, MATR3, ZC3H4, PNPLA7, RBM27, ZNF790-AS1, ERCC1, POLR1G, PPM1N, FOSB, RTN2, PPP1R13L, CLPTM1, ADAMTSL2, NUDCD2, CCNG1, HNRNPA1P10, TMC4, PNMA8B, MBOAT7, PNMA8A, PWWP2A,
ARMC5, ITGAD, ITGAX, TGFB1I1, SLC5A2, PYCARD, TRIM72, ZNF629, MYADM, LHX6, OR5C1, OR1K1, BCKDK, OR1B1, OR1L6, OR1Q1, PTGS1, CLEC11A, NCR1, MRRF, RBM18, MAP3K10, STK32A, DELE1, JAKMIP2,
ITK, CEACAM22P, PPP2R2B-IT1, ZNF585A, SAE1, ZNF585B, PVR, GRIA1, AKT2, NPAS1, ARHGAP35, NKPD1, CXXC5, C19orf47, SAP30L-AS1, CCDC106, EPN1, ZNF581, ZNF580, MIR4669, GABRB2, RARS1, FBLL1, EPS8L1, MIR103A1,
MIR103B1, PANK3, PTGIR, DACT3, GNG8, DACT3-AS1, PRKD2, DNAAF3, SNAR-E, PPP1R12C, SYT5, AP2S1, CCDC61, MIR769, PGLYRP1, APOBEC3A_B, NMUR2, CFAP77, ZNF536, OLFM1, NRG2, UBE2S, EEIG1, DPM2, PIP5KL1,
SPACA9, CCPG1, SETX, ZNF428, SRRM5, ZNF576, CADM4, NLRP13, GTF3C5, LILRB2, DNAAF4, MIR4752, CSF1R, PPARGC1B, CELP, ST6GALNAC4, ST6GALNAC6, YIPF5, MIR1323, MIR498, MIR512-2, MIR512-1, AIF1L, RPL28, TMEM238,
KCTD16, ZNF404, MIR3912, KLHL3, MIR874, ODF2, CERCAM, FAM78A, PDGFRB, RYR1, ARHGAP26-AS1, C19orf81, SLC25A25-AS1, PTGES2-DT, PTGES2, DBH, BBLN, SPDL1, RABEPK, HSPA5, PAIP2, ZNF280D, HMHB1, MIR517B, MIR520G,
MIR520D, RPL35, WDR38, GOLGA1, MIR4324, ARPC5L, SLC6A16, COQ4, SLC27A4, TRUB2, MIR219A2, MIR219B, SWI5, URM1, GOLGA2, BLVRB, ADGRD2, NR5A1, GPR32, SNORD88C, DKFZP434A062, GPSM1, PDCL, RC3H2, ZNF345,
VASP, LOC285627, FCAR, ZNF473CR, HMMR, HSP90AB4P, PPP5D1P, FUS, ZNF420, GCNT3, ITGAM, RUSF1, LOC730183, SNORA30, PRSS8, FBRS, PRSS36, KAT8, CCDC8, SRCAP, LOC100862671, SHANK1, MIR4673, JAKMIP2-AS1, PCDHGC3,
PCDHGC4, PCDHGC5, MIR3190, MIR3191, BBC3, INAFM1, ZFP82, MEIS3, OLFML2A, SPINK5, GRXCR2, ETS1, ZNF764, DCTPP1, ZNF771, CACNG8, MIR935, PSG3, URI1, NRON, ZNF267, U2AF2, CYFIP2, SHKBP1, CACNG7,
SNAPC4, NLRP9, YDJC, TNNI3, MAG, LOC100129034, MIR218-2, UBE2L3, ZNF461, MIR2861, CDK9, MIR3960, FPGS, CFAP157, MIR3911, PTRH1, STXBP1, TTC16, SH2D3C, TOR2A, FAM74A3, SPATA31A3, LINC01366, LILRB4, NTNG2,
ETHE1, LYPD3, ZNF575, PHLDB3, KCNN4, IRGC, SMG9, DNAAF4-CCPG1, PLAUR, LYPD5, IRGQ, PINLYP, LARP1, GFI1B, PSG8, VSTM2B, FOXI1, RXRA, AK1, MIR4672, DPRX, CDH23, ZNF283, WDR5, ZNF658,
NPM1, LINC00926, FGF18, LILRA5, GLE1, SARDH, TSC1, ZBTB43, SLC25A25, NAIF1, FAM81A, FIBCD1, NAPA-AS1, KPTN, NAPA, CIZ1, MIR199B, MIR3154, ZBTB34, ANGPTL2, MEGF9, CDK5RAP2, MIR181B2, MIR181A2, MIR181A2HG,
SNORD88A, SNORD88B, ACP4, C19orf48P, KLK3, MIR4478, ZNF829, B9D2, EXOSC5, TMEM91, BCKDHA, TGFB1, BRD3, KIR2DL3, ZNF175, LINC01530, CEACAM18, SIGLEC8, SIGLEC6, MAT2B, AQP9, KRABD5, SELENOW, PPP5C, TPRX1,
PHKG2, RNF40, CFAP119, NOP53, SNORD23, SIGLEC9, SIGLEC7, BNIP2, NLRP7, RFX7, CEACAM8, KCNJ14, CYTH2, ZER1, CEACAM20, CCDC9, SLC8A2, NLRP5, SEPHS2, MIR4518, ZNF747, ZNF785, ZNF688, ZNF689, TBC1D10B,
SEPTIN1, MYL11, ZNF48, SMIM17, ZNF470, ZNF71, RASIP1, MAMSTR, FUT1, IZUMO1, FGF21, ATP10B, LTBP4, MIA-RAB4B, RAB4B-EGLN2, EGLN2, SNRPA, RAB4B, MIA, SLTM, EMP3, TMEM143, ODAD1, ZNF114, CARD8-AS1,
RPL26L1, LOC100268168, GGTA1P, DUSP1, LRRTM2, AMBP, C9orf78, ENG, RPL12, SNORA65, ZNF79, AK8, GABRA1, PPIL2, ABO, KCNMB1, PRELID2, CEP89, LOC613037, GDPD3, MAPK3, NLRP8, CEL, NKX2-5, KIF12,
MAPKAP1, NUP214, TMEM268, ATP6V1G1, TLX3, RABGAP1, SNAR-F, SPINK13, TIPE3, MIR455, MIR4713, AP4E1, DCAF13P3, USP50, ZNF541, LOC145783, SIGLEC17P, CD33, IGLON5, SIGLECL1, CLDND2, C19orf84, VSIG10L, ETFB, NKG7,
LIM2, SIGLEC10, LOC100129083, DRD1, SFXN1, KLK5, KLK8, KLK9, KLK12, KLK10, KLK11, KLK14, KLK13, CTU1, SCAI, DNM1, GLRA1, NEK6, MIR4634, ONECUT1, LOC100288842, PSMD5, LHX3, PLAC8L1, TMEM277P,
KLK1, RPS9, NR3C1, AXL, CYP2A13, ERICH4, B3GNT8, DMAC2, CYP2S1, CYP2B7P, C5AR2, C5AR1, MARK4, CKM, MINDY2, ZNF568, GALP, LEO1, KLKP1, GTF2A2, KLK4, DBP, CA11, NTN5, SPHK2,
RPL18, HIF3A, PRR14, DPYSL3, CEACAM1, LMTK3, ZDHHC12, LOC100506100, SH3GLB2, PKN3, DOLK, SPOUT1, TBC1D13, ENDOG, PHYHD1, LRRC8A, LRRC37A5P, GNG10, UGCG, MIR4668, SHOC1, SUSD1, LOC284379, CD2BP2, CDHR2,
GPRIN1, RNF44, ZNF768, ITGAL, SNCB, MIR4281, PRG1, LOC100507387, ZNF835, ZFP28, TEX101, ZNF808, LOC574538, ADAM19, CPEB4, UBE2D2, LYPD4, RABAC1, DMRTC2, ATP1A3, ARHGEF1, RPS19, CD79A, ZNF813, ACTMAP,
SYNGR4, KDELR1, NUMBL, COQ8B, CCDC116, TNNT1, BTF3, UTP15, ANKRA2, SNORA74B, SLC2A8, BOD1, HSD17B14, BCAT2, CABP5, PLA2G4C, PI4KAP2, CREBRF, MIR2116, CCNB2, NTMT1, ASB6, PTGES, TOR1A, TOR1B,
LRSAM1, GABRG2, CALM3, PSMB7, SGCD, CORO1A, YPEL3, ZNF331, FOXD1, TMEM174, TLCD3B, FIMP1, ALDOA, NIBAN2, TBX6, PPP4C, MIR1266, GCNT4, LCP2, SYTL5, ENC1, SLC46A2, HEXB, KLF4, GP6,
PBX3, ABLIM3, BCL2L10, USP8, PPP6C, LCN2, MIR585, TMOD2, POLE3, ALAD, HDHD3, SPPL2A, BSPRY, ARPP19, C9orf43, TRPM7, CD19, NFATC2IP, MIR4517, RABEP2, SPNS1, LAT, SH2B1, LOC100289092, ATP2A1,
KLK6, KLK7, MSX2, NR6A1, FBXW2, CUTALP, HNRNPUL1, CCDC97, EHD2, OPA3, TNFSF15, ZNF137P, ZSCAN5A, ZSCAN5B, BNIP1, MIR124-2, MIR124-2HG, ZNF787, ZNF444, LINC00963, CRX, BIRC8, FAM90A27P, VN1R4, ZNF845,
MNS1, ARL10, KIAA1191, HIGD2A, NOP16, ERF, GSK3A, ZNF526, DYNC2I2, SPTAN1, CXCL17, C9orf50, SPACA4, SACK1E, PCDHGA8, PCDHGA2, PCDHGA3, PCDHGA1, PCDHGA6, PCDHGA7, PCDHGA4, PCDHGA5, PCDHGB2, PCDHGB1, PCDHGB7,
PCDHGB6, PCDHGB5, PCDHGB4, PCDHGA11, PCDHGA12, PCDHGB3, PCDHGA10, PCDHGA9, LINC02913, SET, TOR4A, IER5L, KYAT1, NUP188, EXOSC2, SIL1, BICRA, PHF19, QSOX2, ZNF347, FAF2, GABRP, CLTB, ZNF667-AS1, ZNF471,
ZNF582-DT, ZNF583, ZNF701, SLC36A3, ZNF542P, SH3RF2, VRK3, CEACAM7, KGD4, NSG2, CDK7, C5orf47, CCDC125, CENPH, TAF9, CCNB1, GARNL3, CEACAM6, CEACAM3, GRIK5, ZNF574, ITPKC, CEACAM21, CEACAM4, TPM3P9,
RAPGEF1, ZNF534, ERGIC1, GABPB1-IT1, HDC, TMEM171, MIR4804, KCNA7, NTF4, LIN7B, CGB8, CGB5, CGB7, CGB1, CGB2, SNAR-G1, SNAR-G2, CGB3, LHB, SNRNP70, RUVBL2, C19orf73, LOC285593, PPP1R15A, TULP2,
PLEKHA4, SLC24A5, TNFSF8, CTXN2, MYEF2, LDHAL6B, EBF1, RNF111, CTSB, XRCC1, TEX9, MIR4803, C16orf54, KIF22, MAZ, PRRT2, ZG16, CDIPTOSP, CDIPT, PAGR1, MVP, SEZ6L2, ASPHD1, KCTD13, TMEM219,
OR13D1, STC2, SULT2A1, LOC286367, OR13C9, C5, GALNT10, ATXN2L, TUFM, MIR4721, DCANP1, TIFAB, GFM2, NSA2, CLCNKB, RAD23B, CARTPT, LOC100505478, GPR107, GNB5, TMOD3, SLC31A2, LYSMD2, FKBP15, SCG3,
PRPF4, RNF183, DMXL2, CDC26, RGS3, WDR31, GLDN, ZNF611, ZNF600, RRN3P2, LINC00474, WWC1, TRPM4, NCS1, RALGPS1, ADAM10, EID1, ATOSA, TTLL11, CPLX2, CYP2G1P, LOC554206, SLC30A5, LOC100272217, BRINP1,
ELSPBP1, ARL17A, VN1R2, MACROH2A1, LINC02900, OR2K2, CRAT, DEDD2, SIMC1, MIR147A, SULT2B1, DOLPP1, MIGA2, PRDM12, NSFP1, ZNF321P, ZNF320, DHX34, CARD8, TRAF1, SMG1P5, ZNF665, CXCL14, MIMT1, ZIM2,
PEG3-AS1, PEG3, EIF4E1B, CD177, ZNF667, NEDD4, CEACAM5, GSN, MARVELD2, RAD17, GREM1, TRIM32, SCG5, ZNF880, MIR643, ZNF528, SNORA70C, MIR4712, GABPB1-AS1, COG7, FTL, GYS1, DHDH, ATP6V0E1, TNPO1,
FBXW11, DUT, PRRX2, ZNF610, FAM151B, SPTBN4, WDR88, DTWD1, ASS1, FGF7, TLR4, MAP1B, ARHGAP11A, MTRNR2L2, DHFR, HIRIP3, PTCD2, HRC, CNTRL, MRPS27, NIPSNAP3A, NIPSNAP3B, MVB12B, SNAR-C3, SNAR-C4,
SMAD5-AS1, LOC389332, VTRNA2-1, FAM169A, ANP32B, HEMGN, TRMO, SMAD5, SLC27A2, FOXE1, MAPK6, QPRT, SPN, SLC31A1, SLC25A48, IL9, LECT2, FAM225A, FLJ16171, ACTL7B, ACTL7A, LOC643201, FRRS1L, MIR32, TMEM245,
ABITRAM, ANXA6, CRHBP, AGGF1, ZBED3, SNORA47, S100Z, CEP152, BHMT, BHMT2, DMGDH, MIR5003, NEURL1B, LCMT1-AS2, ZKSCAN2, RANBP17, SIGLEC12, PPP2R1A, ZNF836, ZNF616, MIR211, TXN, PITX1, ZNF677, TXNDC8,
PTPA, CYTOR, RBBP6, CNFN, LIPE, TMEM145, GRWD1, TAL2, HMGCR, UBE2V2, ZFP37, OTP, POLK, POC5, ZNF415, ZNF765, STOM, SNAI2, ZNF618, ZNF578, LOC283710, MIR4323, LOC100505622, KLF13, ZNF761,
F2R, NCRUPAR, ZNF766, ZNF480, MCCC2, NSMCE3, SCNN1G, EARS2, GGA2, NUCB1, FCHO2, C16orf82, CMYA5, TENT2, INIP, ANKRD34B, LOC644936, IL27, CLN3, APOBR, NUPR1, SPZ1, CAMLG, SECISBP2L, IL21R-AS1,
SEC24A, F2RL2, ERVV-2, FLJ21408, LOC100289656, ERVV-1, WHAMMP2, LMX1B, TGFBI, SNX30, WHRN, NANS, LOC340074, GALNT12, SLC7A5P1, MYO5C, RHOV, JMY, SPATA31J1, FAM74A1, AKNA, ZNF160, ELP1, PCAT19, RAB14,
CYP2F1, GATM, AFG2B, CYP2B6, CHP2, SBK1, AQP8, LCMT1, C5orf24, GRID2, MTMR10, FUBP3, TNRC6A, SLC5A11, TRIM14, ZNF614, ZNF432, ANKS6, MAPK9, FAN1, PARD3, USP20, BSPH1, PAFAH1B3, CIC,
PRR19, FKTN, CACNG3, CATSPER3, MIR4461, TXNDC15, MUSK, CHAC1, DLL4, VPS18, PCBD2, PPFIA3, NEUROG1, WDR41, AURKC, ZNF805, ZNF460, PPP3R2, RNF20, CLXN, ZBED3-AS1, GRIN2D, DDX46, RDH13, HAS1,
GABPB1, FPR1, ZNF702P, UBFD1, BAX, ZNF816, ZNF454, ZCCHC9, ZNF816-ZNF321P, LTC4S, MIR1229, MGAT4B, PPDPFL, MIR125A, MIR99B, MIRLET7E, SPACA6, ZFYVE16, MAML1, CANX, SGF29, SULT1A2, EMC7, PGBD4, EMC4,
SAR1B, LPCAT4, NUTM1, MSH3, EFCAB9, UBTD2, THBS4, ZNF749, ZNF17, VN1R1, MGST2, TBC1D9B, SPINT1, SCGB3A1, TERB2, PTPN3, CTNNAL1, WHAMMP1, CYP19A1, MYO5A, ZNF613, ZNF350, ZNF615, COL5A1, FGF1,
BIN1, MIR147B, SLC30A4, COXFA4L3, SLC28A2, BLOC1S6, TNC, TMEM38B, BDP1, KIR3DL3, ZNF483, PTGR1, ECPAS, RUFY1, DAB2IP, MEGF8, FSD1L, DNAJC25, DNAJC25-GNG10, FPR2, CGNL1, SLC44A1, TBCA, TMCO5B, ZIM3,
ZNF264, DUXA, ZNF582, PGAP4, ABL1, POU2F2, ZNF525, DISP2, SCNN1B, NDUFAB1, XPO6, SQSTM1, MRNIP, TRIM52, XTBD1, NOP10, TRPC7, CHRM5, KDM8, TMEFF1, CAVIN4, DOC2A, INO80E, MSANTD3-TMEFF1, SCAMP1,
NSMCE1, HSDL2, MTX3, HNRNPH1, GRIN3A, ZNF304, TRAPPC2B, ZNF547, ZNF543, ZNF548, ZNF772, ORM1, MIR340, GMEB2, SORD, PPP1R14D, NLRP11, OR2Y1, CNOT6, FLT4, FAM225B, FBXL21P, AACSP1, DUOX1, DUOXA1,
DUOXA2, DUOX2, FNBP1, MIR4754, ZNF497, A1BG-AS1, A1BG, ZNF837, ARHGAP17, RPS23, HMGN2P46, TBC1D2, SQOR, ZNF649, PHGR1, TRIM69, ANKRD63, PAK6-AS1, CCDC9B, PAK6, PLCB2, ERN2, ZNF366, CBY3, CLK4,
ZNF354A, USP29, BAAT, ZNF189, MRPL50, ALDOB, HAPSTR1, KLC3, F2RL1, PRKCG, RPUSD2, IVD, KNSTRN, MRPL42P5, CHST14, BAHD1, USP31, PALB2, ZNF134, ZNF530, ZNF416, LAMC3, ZIK1, ZNF586, ZNF776,
ZNF354B, ZFP2, FDFT1, HOMER1, FKBP1AP1, ZNF256, MIR3661, UBE2B, TCF7, SKP1, STX17-AS1, SLC12A6, ZNF324B, MIR3180-4, COPS2, NDUFAF4P1, MSANTD3, MIR4716, SHC4, GTF3C1, ARHGAP26, ZNF549, ZNF550, IL21R, DDX11L10,
ANKRD31, EXD1, RNF130, WDR72, LINC00847, HEIH, MGAT1, COL27A1, ZNF883, KIR2DL1, RPS5, LOC646862, ZNF584, ALDH1A2, ERCC4, CTNNA1, TCF12, ACOT12, ATP6AP1L, GJD2, TGFBR3, ACTC1, ZNF577, ATP8B4, JADE2,
ELL3, PIN4P1, CORO2A, ZNF841, THBS1, SERF2, MIR1282, SERINC4, HYPK, SERF2-C15ORF63, BUB1B, SRP14, SRP14-DT, EIF3J, EIF3J-DT, CTDSPL2, BCAR4, PLK1, HERC2P10, MIR548F3, ZNF446, PCDH9, ATF7IP2, DEXI, HERC2P9,
DCTN5, SLC27A5, RPAP1, LTK, THOC3, ZNF8, JMJD7, KNL1, BLOC1S5-TXNDC5, LOC145845, CDKL3, ZNF773, ZSCAN4, ZNF211, ZNF671, SCARNA18, MIR3977, GCHFR, RAD51-AS1, RMDN3, DNAJC17, ZFYVE19, RAD51, C15orf62, ZSCAN22,
RRN3, KATNBL1, TAOK2, TEX10, ZFP62, LHFPL2, DENND1A, PDCD6IPP2, GOLGA6L7, ZNF879, ZNF354C, MIR3942, OIP5-AS1, CHP1, INO80, ZNF83, FPR3, BTNL9, TJP1, MAPT, NPAP1, NDUFAF1, TMC7, ITPRIPL2, COQ7,
MIR193B, MIR365A, BFAR, SNORD116-8, MIR4718, SNORD116-6, SNORD116-25, SNORD116-27, SNORD116-21, SNORD116-10, SNORD116-12, SNORD116-24, SNORD116-26, SNORD116-22, SNORD116-23, SNORD116-28, SNORD116-4, SNORD116-1, SNORD116-20, SNORD116-19, SNORD116-18, SNORD116-11, SNORD116-13, SNORD116-15, SNORD116-14,
SNORD116-17, SNORD116-16, MPV17L, SNORD64, SNORD107, SNORD108, PWARSN, PWAR5, TMCO5A, SNURF, PWAR1, NUBP1, TVP23A, SNORD115-1, SNORD115-2, SNHG14, SNORD115-3, TNFRSF17, LINC02915, MYZAP, GCOM1, FBN1, MIR484, ZNF419, GFPT2,
GABRA5, GPR176, WDR76, MFAP1, PDIA3, CATSPER2P1, ZSCAN29, LCMT2, MAPDA, TUBGCP4, GOLM2, MIR4510, ZC3H7A, C5orf15
